# vision

Organism: Homo sapiens
Source: Harmonizome dataset GeneRIF Biological Term Annotations
Set type: biological term
Association: gene-biological term associations from literature-supported statements describing functions of genes
Measurement: association by literature curation

The series of events required for an organism to receive a visual stimulus, convert it to a molecular signal, and recognize and characterize the signal. Visual stimuli are detected in the form of photons and are processed to form an image. (Gene Ontology, GO_0007601)

Genes (33):
ARL6 ARMS2 BEST1 CA4 CDH23 CEP290 CRB1 CRX DEFB4A DMD GNB5 GUCA1A GUCY2D KCNV2 MATR3 MECP2 MFRP MT-ND4 MYO7A NOD2 OPN1LW OPN1SW PAX6 PRPH2 RDH10
RDH12 RHO RPE65 SERPINF1 SLC38A8 SLITRK6 TLR4 VHL
